Organism: Homo sapiens
Source: ChEA3 tissue library, endocrine glands
Content: genes co-expressed with the factor in samples of this tissue

Co-expressed genes (300):
RP11-291L19.1, SMPD3, KIR3DX1, DGCR5, ZNF85, F2RL3, ATP6V0CP3, RP11-478C6.1, RP11-34P13.16, RD3, TCAF2, ZNF971P, RP11-344N17.12, RP11-126O22.1, ERMN, CTD-2561J22.1, CTD-2575K13.6, RP11-2I17.1, RP11-366M4.15, AC002075.4, HNRNPA1P42, RP11-430H12.2, LLNLF-176F2.1, CLEC1A, AASS,
YBX1P6, KLF2P4, HNRNPA1P8, RP11-297L17.6, FBXO4, SLC6A11, FAH, SLC25A18, LIPC, STX2, C1orf105, CLLU1, ZNF90P3, ZUP1, COG4, KRT1, RADX, DACT3, DNAJA4, RP11-483G21.3, AC090498.1, KIN, CELP, CIAO3, SLC25A26,
GSTO2, BCAS4, RBMY2FP, CACNG8, MXI1, PANO1, YBX1P10, GOLGA8R, DISP3, TBC1D17, CCDC197, TMC1, TCEA1P2, RP11-175B9.2, FBXO7, TMEM11, RP11-887P2.3, SPATA21, FAM184B, PRDX2P1, GRM1, ANKRA2, SULT1C4, MTND1P10, C14orf39,
BAHD1, FBXO43, C16orf95, PFN1P1, C18orf32, MR1, PTAFR, FAM47E, KLHL35, PPP2R3B, MIOX, RP11-624J6.2, ZNF558, RP11-291L22.9, KLF3, MCRIP1, DNAI7, PIGC, HEMGN, RTKN2, RP11-599B13.6, AAMDC, SLC6A16, ZNF585B, MRPL12,
FTH1P21, KIF19, GMPR, CHP2, ZNF785, IGHVII-23-1, KLHDC1, RP11-570G20.1, CASTOR3P, EEF1A1P14, PCDHB16, FTH1P5, IQCC, SLX1B, ZRSR2, GSTT4, CICP27, C1orf167, DCD, BTG3, IZUMO2, GTF2IP13, KATNAL2, CELF5, RGS16,
CPS1, ABHD18, SNCA, CTB-50E14.5, SMYD4, ZNF577, RP11-52B19.10, SLC24A4, CD226, ZNF561, DISP2, IFT122, STRADB, UBE2Q2P1, RP11-100N21.1, PDE3B, TKFC, WDR17, ZNF667, MGAT4C, SLC13A1, TRIM41, RPSAP44, THAP2, AC016712.1,
CRX, TBC1D32, HBBP1, PRKN, IARS2P1, PPIL3, SCAND1, RHBDF2, TAF7, TNFRSF14, RP11-544M22.13, AC019109.1, PSMG1, RP11-390M11.1, RP11-93O17.2, ZSCAN12, SEPTIN1, ING5, GABRA3, SLC60A2P1, HSPA12A, ZNF347, RHD, SEPTIN7P2, CYBC1,
RP11-486A14.1, RPS14P8, RPSAP54, ZNF483, ARHGEF9, RHBG, LRRC37A, PLEKHJ1, EIF2S2, WDR31, SCAPER, NCDN, CFAP68, RASGRP3, CALM2P2, CHRNB4, AL513523.1, AL513523.2, RPL21P134, RP11-226E21.4, SLX1A, ISCA1P1, INTS3, BLVRB, WNK4,
RUVBL1, LRTM1, IRAG1, ZFP30, POMC, ZNF547, RILPL1, KCNG1, MTRNR2L13, POLR2G, FNBP1P1, UPK3BL1, SIRT2, SLC27A5, PRDM15, ATRIP, MTO1, RP11-34P1.1, TRIM52, ARPC1A, PSMD10P2, PRRT3, AQP6, DAAM1, GFAP,
CTD-2206N4.4, MTND4P35, RP4-775C13.1, MICU2, GADD45GIP1, ZC2HC1C, CSMD1, NR5A2, ZNF70, TUBGCP6, SLC36A2, MAPDA, MITD1, MAST3, MAN1C1, THEMIS, COMMD1, OR4L1, AC006499.6, SERPINB13, SPAG7, MSRB3, UGT1A4, MTND2P31, CDKL4,
WDR83OS, RPL21P18, RP11-96C23.11, AMD1P4, BAG6, GLRX5, ZNF737, RP5-1121H13.1, MARVELD3, KIRREL2, CHAD, KCNN1, TREX1, KARS1P3, KRT26, DSG3, USP27X, AC104389.1, TP53AIP1, ZNF362, ZNF788P, CRB1, MEFV, SLC38A5, SCLY,
PAM16, CYP4F30P, RIPOR2, SLC25A39, ASMT, SLC2A1, KLHDC4, PMP2, PPIL4, LRRK1, TRMT6, CAPN12, SRPK3, IGHVII-20-3, NAT16, OCIAD2, RP11-577H5.5, RPL7AP14, ASB16, ADH4, MPP1, ARID1A, CCDC15, CEACAM5, ZNF587B

Transcription factor: ZNF266 (zinc finger protein 266)
